ulcer
Homo sapiens, Harmonizome dataset GeneRIF Biological Term Annotations

Set type: biological term
Association: gene-biological term associations from literature-supported statements describing functions of genes
Measurement: association by literature curation

Genes (85):
NFE2L2 EEF2K TFF1 EDN1 PGA3 HSPA2 SELL HFE SRF HIF1A TGFBR2 TERT MMP9 IL1RN IL18 TGFBR1 TGFB1 TLR2 ADA ERBB2 F13A1 MYC PPARG MMP2 LTA
FASLG PTGS2 GZMB WASL PSCA IL10 SLCO1B1 OPRM1 PGC IL1B SHH ESR2 ESR1 CYP2C19 HSPA1A IL2 CISD2 OSM NOS3 UGT1A6 TGFB2 SELE IL23A TNF MPO
TREM1 LDHA ABCB1 SDC4 FGF2 TGFB3 BAX HLA-DQB1 MMP3 GAST NRP1 TLR8 IL6 ATP4A NOS2 SST F13B MIF IL12B PTGS1 GHRL FAS BCL2 MBL2 HRAS
CRP TP53 VEGFA IL17A TIMP3 TIMP1 SLC11A1 POU5F1 CXCL8 HNMT
